Abnormal Esophageal Epithelium Morphology MP:0000468
Mus musculus, Enrichr library MGI Mammalian Phenotype Level 4 2024

Set type: genes associated with a phenotype
Resource: http://www.informatics.jax.org/

Genes (10):
Krt13 Egfr Sharpin Itgb4 Kdf1 Keap1 TP63 Slc4a2 Krt5 Krt4
